PD178564
Homo sapiens, Probes & Drugs

Targets (6):
- LPAR2 (lysophosphatidic acid receptor 2): cellular pActivity 7.4
- S1PR1 (sphingosine-1-phosphate receptor 1): cellular pActivity 9.22
- S1PR2 (sphingosine-1-phosphate receptor 2): cellular pActivity 7.38
- S1PR3 (sphingosine-1-phosphate receptor 3): cellular pActivity 8.51
- S1PR4 (sphingosine-1-phosphate receptor 4): cellular pActivity 7.4
- S1PR5 (sphingosine-1-phosphate receptor 5): cellular pActivity 8.09
